GO term: transcription repressor complex
Species: Gallus gallus
Database: Gene Ontology annotations
Description: A protein complex that possesses activity that prevents or downregulates transcription.
Identifier: GO:0017053
Synonyms: transcription factor inhibitor complex; transcriptional repressor complex
Parent terms: is a transcription regulator complex
Child terms with annotated genes: RNA polymerase II transcription repressor complex (14); Cry-Per complex (1)
Aspect: cellular component
Evidence codes: IBA biological aspect of ancestor; IEA electronic annotation; ISS sequence or structural similarity

Genes annotated directly (5):
- CCND1 (cyclin D1): part of, ISS
- HDAC3 (histone deacetylase 3): part of, IEA; ISS
- INSM2 (INSM transcriptional repressor 2): part of, IBA
- MIER1 (MIER1 transcriptional regulator): part of, ISS; IEA
- TBLX1 (transducin beta like X1): part of, IBA

Genes annotated directly: part of, IEA (34):
NCOR1, TFAP4, RBBP8, JAZF1, NR5A2, LIN37, NCOR2, ZBTB32, CORO2A, KDM1A, CBX5, JUN, RBPJ, SIN3A, ETV3, SP3, AR, GLI3, NR0B2, CTBP1, CDX2, HOXC9, GFI1, HDAC1, A0A8V0YYC6,
PHF12, LIN9, JUND, HDAC2, CTBP2, MDM2, DDX20, H1-0, ZFPM1

Genes annotated directly: part of, IBA; IEA (5):
GMNN A0A8V0YYW8 REST PRDM10 DEPDC1

Further genes annotated to more specific terms (13):
- A0A8V0YNK0
- BIN1 (bridging integrator 1)
- CRY2 (cryptochrome circadian regulator 2)
- CTNNB1 (catenin beta 1)
- DR1 (down-regulator of transcription 1)
- E2F6 (E2F transcription factor 6)
- LIN52 (lin-52 DREAM MuvB core complex component)
- LOC107050177 (uncharacterized LOC107050177)
- MAX (MYC associated factor X)
- MNT (MAX network transcriptional repressor)
- MXI1 (MAX interactor 1, dimerization protein)
- MYC (v-myc avian myelocytomatosis viral oncogene homolog)
- TBX15 (T-box transcription factor 15)
